GO term: G protein-coupled purinergic nucleotide receptor activity
Species: Rattus norvegicus
Database: Gene Ontology annotations
Description: Combining with a purine nucleotide and transmitting the signal across the membrane by activating an associated G-protein; promotes the exchange of GDP for GTP on the alpha subunit of a heterotrimeric G-protein complex.
Identifier: GO:0045028
Synonyms: G protein coupled purinergic nucleotide receptor activity; G-protein coupled purinergic nucleotide receptor activity; purinergic nucleotide receptor activity, G protein coupled; purinergic nucleotide receptor activity, G-protein coupled
Parent terms: is a purinergic nucleotide receptor activity; is a G protein-coupled receptor activity
Child terms with annotated genes: G protein-coupled ADP receptor activity (3); G protein-coupled ATP receptor activity (1)
Aspect: molecular function
Evidence codes: IBA biological aspect of ancestor; IDA direct assay; IEA electronic annotation; ISO sequence orthology; TAS traceable author statement

Genes annotated directly (11):
- P2ry13 (purinergic receptor P2Y13): enables, IDA PMID:15183123; IEA; IBA
- Gpr171 (G protein-coupled receptor 171): enables, IBA
- P2ry2 (purinergic receptor P2Y2): enables, TAS PMID:9437211; IEA
- P2ry4 (pyrimidinergic receptor P2Y4): enables, IEA
- P2ry12 (purinergic receptor P2Y12): enables, IEA; IBA
- Ptafr (platelet-activating factor receptor): enables, IBA
- P2ry14 (purinergic receptor P2Y14): enables, IEA; IBA
- P2ry1 (purinergic receptor P2Y1): enables, TAS PMID:11959647; IDA PMID:15152027; IDA (occurs in cerebral cortex neuron) PMID:20847060; IEA
- Gpr34 (G protein-coupled receptor 34): enables, IBA
- P2ry6 (pyrimidinergic receptor P2Y6): enables, IEA
- Gpr87 (G protein-coupled receptor 87): enables, IEA; IBA; ISO
